monoatomic cation transmembrane transport
Gallus gallus, Gene Ontology annotations

The process in which a monoatomic cation is transported across a membrane. Monatomic cations (also called simple cations) are positively charged ions consisting of exactly one atom.

Identifier: GO:0098655
Parent terms: is a monoatomic cation transport; is a monoatomic ion transmembrane transport
Child terms with annotated genes: cobalt ion transport (2); mercury ion transport (1); iron ion transmembrane transport (13); copper ion transmembrane transport (7); nickel cation transmembrane transport (1); sodium ion transmembrane transport (128); cadmium ion transmembrane transport (3); calcium ion transmembrane transport (150); manganese ion transmembrane transport (8); zinc ion transmembrane transport (25); potassium ion transmembrane transport (140); proton transmembrane transport (102); silver ion transmembrane transport (1); magnesium ion transmembrane transport (20)
Aspect: biological process
Further genes annotated only to more specific terms: 470
Evidence codes: IBA biological aspect of ancestor; IEA electronic annotation

Genes annotated directly (3):
- TRPM1 (transient receptor potential cation channel subfamily M member 1): involved in, IBA; IEA
- TRPM5 (transient receptor potential cation channel, subfamily M, member 5): involved in, IBA; IEA
- CNGA3 (cyclic nucleotide gated channel alpha 3): involved in, IEA; IBA

Genes annotated directly: involved in, IEA (37):
P2RX2, SLC29A4, PIEZO2, PIEZO1, MCOLN3, GRIN2A, P2RX5, MCOLN2, TMEM63A, SLC30A9, GRIN2B, TMEM43, ATP13A2, SCN2A, TMEM63B, P2RX3, ATP13A5, P2RX4, CALHM3, KCNJ15, ATP13A3, TRPM8, CALHM6, P2RX7, P2RX6,
CALHM4, GRIN1, TMEM63C, ANO1, P2RX1, GRIN2C, CALHM1, PKD2L1, ATP13A4, KCNJ6, AQP1, ANO10

Genes annotated directly: involved in, IBA (7):
A0A8V0Y8D1, A0A8V0YTN5, A0A8V0YTP2, A0A8V0ZJZ3, CNGA1, CNGA2, CNGA4
